GO term: Golgi-associated vesicle membrane
Species: Danio rerio
Database: Gene Ontology annotations
Description: The lipid bilayer surrounding a vesicle associated with the Golgi apparatus.
Identifier: GO:0030660
Parent terms: is a cytoplasmic vesicle membrane; is a bounding membrane of organelle; part of Golgi-associated vesicle
Child terms with annotated genes: trans-Golgi network transport vesicle membrane (10); COPI-coated vesicle membrane (5)
Aspect: cellular component
Evidence codes: IBA biological aspect of ancestor

Genes annotated directly (1):
- sppl2b (signal peptide peptidase like 2B): is active in, IBA

Further genes annotated to more specific terms (15):
- kdelr3 (KDEL endoplasmic reticulum protein retention receptor 3)
- aftpha (aftiphilin a)
- copb1 (coat protein complex I subunit beta 1)
- kdelr2a (KDEL endoplasmic reticulum protein retention receptor 2a)
- cltcl1 (clathrin heavy chain like 1)
- copg2 (coat protein complex I subunit gamma 2)
- cltb (clathrin, light chain B)
- slc18a3b (solute carrier family 18 member 3b)
- cltca (clathrin, heavy chain a (Hc))
- ap1m1 (adaptor related protein complex 1 subunit mu 1)
- ap1g2 (adaptor related protein complex 1 subunit gamma 2)
- ap1s3a (adaptor related protein complex 1 subunit sigma 3a)
- tmed7 (transmembrane p24 trafficking protein 7)
- slc18a3a (solute carrier family 18 member 3a)
- cltcb (clathrin, heavy chain b (Hc))
